Gene list: BIOCARTA_LIS1_PATHWAY
Species: Homo sapiens
Database: MSigDB 2026.2.Hs, BioCarta pathways
Description: Lissencephaly gene (LIS1) in neuronal migration and development

Members (19):
- ABL1 (ABL proto-oncogene 1, non-receptor tyrosine kinase)
- CDK5 (cyclin dependent kinase 5)
- CDK5R1 (cyclin dependent kinase 5 regulatory subunit 1)
- CLIP1 (CAP-Gly domain containing linker protein 1)
- CSNK2A1 (casein kinase 2 alpha 1)
- DCTN1 (dynactin subunit 1)
- DCTN3 (dynactin subunit 3)
- DCTN6 (dynactin subunit 6)
- DCX (doublecortin)
- DNAH1 (dynein axonemal heavy chain 1)
- DNAH2 (dynein axonemal heavy chain 2)
- DNAH3 (dynein axonemal heavy chain 3)
- DNAH6 (dynein axonemal heavy chain 6)
- DNAH8 (dynein axonemal heavy chain 8)
- DYNLL1 (dynein light chain LC8-type 1)
- LRP8 (LDL receptor related protein 8)
- NDEL1 (nudE neurodevelopment protein 1 like 1)
- PAFAH1B1 (platelet activating factor acetylhydrolase 1b regulatory subunit 1)
- RELN (reelin)
